Relations of Homo sapiens NOC4L in curated interaction databases, through Pathway Commons

NOC4L interacts with AATF (BioGRID) [PMID 31363146]; ABT1 (BioGRID) [PMID 33961781]; ACE2 (BioGRID) [PMID 36057605]; ADARB1 (BioGRID) [PMID 33961781]; ANLN (BioGRID) [PMID 31586073]; ARL6IP5 (BioGRID) [PMID 22939629]; BHLHE40 (IntAct/BioGRID) [PMID 25416956]; BIRC3 (BioGRID) [PMID 30948266]; BRD7 (BioGRID) [PMID 30940648]; BYSL (IntAct/BioGRID) [PMID 26186194, 28514442, 33961781, 35271311]; CCAR2 (DIP) [PMID 18235501]; CDC14B (IntAct/BioGRID) [PMID 27880917]; CDC37 (IntAct) [PMID 22939624]; CDC5L (BioGRID) [PMID 29395067]; CEP250 (BioGRID) [PMID 23443559]; CFTR (IntAct) [PMID 36012204]; CHCHD1 (BioGRID) [PMID 32877691]; CHD3 (DIP/BioGRID) [PMID 18235501, 28977666]; CHD4 (BioGRID) [PMID 28977666]; CIT (BioGRID) [PMID 31586073]; CTLA4 (BioGRID) [PMID 33961781]; CUL3 (BioGRID) [PMID 35563538]; CUL4B (BioGRID) [PMID 30945288]; DAXX (BioGRID) [PMID 33961781]; DAZAP2 (IntAct/BioGRID/HPRD) [PMID 16189514].
NOC4L interacts with DCAF13 (BioGRID) [PMID 29499938]; DCPS (BioGRID) [PMID 29478914]; DDRGK1 (BioGRID) [PMID 32807901]; DDX39A (BioGRID) [PMID 32393512]; DDX52 (BioGRID) [PMID 26344197]; DISC1 (IntAct/BioGRID) [PMID 29961565]; DKC1 (BioGRID) [PMID 26344197]; DNAJA3 (IntAct/BioGRID) [PMID 25416956]; DNAJC17 (BioGRID) [PMID 33957083]; DNAJC8 (BioGRID) [PMID 33957083]; DNAJC9 (BioGRID) [PMID 33957083]; DUSP29 (IntAct/BioGRID) [PMID 32296183]; ECT2 (BioGRID) [PMID 31586073]; EGLN3 (BioGRID) [PMID 26972000]; EMG1 (BioGRID) [PMID 35271311]; EPM2AIP1 (IntAct/BioGRID) [PMID 32296183]; ESR1 (IntAct/BioGRID) [PMID 31527615]; ESR2 (BioGRID) [PMID 29509190]; EXOSC10 (BioGRID) [PMID 29395067]; FBL (IntAct/BioGRID) [PMID 29568061]; FBXO32 (BioGRID) [PMID 33462405]; FBXO38 (BioGRID) [PMID 30804394]; FGFBP1 (BioGRID) [PMID 33961781]; FOXA1 (BioGRID) [PMID 27926873]; FZR1 (BioGRID) [PMID 33306668].
NOC4L interacts with GPATCH4 (IntAct/BioGRID) [PMID 28514442, 33961781]; GSTK1 (IntAct) [PMID 17353931]; H1-1 (IntAct/BioGRID) [PMID 26186194, 28514442, 33961781]; H1-4 (BioGRID) [PMID 33961781]; H1-6 (IntAct/BioGRID) [PMID 28514442, 33961781]; H1-7 (BioGRID) [PMID 33961781]; H2AC11 (BioGRID) [PMID 33961781]; H2AC13 (BioGRID) [PMID 33961781]; H2AC15 (BioGRID) [PMID 33961781]; H2AC16 (BioGRID) [PMID 33961781]; H2AC17 (BioGRID) [PMID 33961781]; HNRNPCL2 (BioGRID) [PMID 33961781]; IFI16 (BioGRID) [PMID 25693804]; IKZF1 (IntAct/BioGRID) [PMID 25416956]; ILF3 (BioGRID) [PMID 29395067]; IPO5 (BioGRID) [PMID 33961781, 35271311]; JUN (IntAct) [PMID 25609649]; KLF16 (IntAct/BioGRID) [PMID 35140242]; KLF8 (IntAct/BioGRID) [PMID 35140242]; KLHL20 (BioGRID) [PMID 33961781]; KRR1 (BioGRID) [PMID 26344197, 33961781]; KRT15 (IntAct/BioGRID/HPRD) [PMID 16189514, 25416956]; KRTAP19-6 (IntAct/BioGRID) [PMID 32296183]; LARP7 (BioGRID) [PMID 29845934]; LCA5 (IntAct/BioGRID) [PMID 26638075].
NOC4L interacts with LIN28A (IntAct/BioGRID) [PMID 33961781, 34816099]; LIN28B (BioGRID) [PMID 33961781]; LINC00839 (BioGRID) [PMID 30631154]; LMNA (BioGRID) [PMID 32344865]; LNPK (IntAct/BioGRID) [PMID 32296183]; LRRK2 (IntAct) [PMID 31046837]; MALAT1 (BioGRID) [PMID 28973437]; MALL (BioGRID) [PMID 33961781]; MED19 (IntAct) [PMID 15175163]; MYC (BioGRID) [PMID 35013218, 36424410]; NCL (BioGRID) [PMID 27049334]; NECAB2 (BioGRID/HPRD) [PMID 16189514]; NIFK (IntAct/BioGRID) [PMID 26186194, 28514442]; NOP58 (BioGRID) [PMID 22939629, 26344197]; NPTN (BioGRID) [PMID 33961781]; NR2C2 (BioGRID) [PMID 30463901]; NT5C2 (IntAct/BioGRID/HPRD) [PMID 16189514]; NXF1 (BioGRID) [PMID 29395067]; OASL (BioGRID) [PMID 33961781]; OBSL1 (BioGRID) [PMID 24711643]; OGT (BioGRID) [PMID 32994395]; OXER1 (IntAct/BioGRID) [PMID 32296183]; P2RY6 (IntAct/BioGRID) [PMID 30833792]; PDGFB (IntAct/BioGRID) [PMID 28514442, 33961781]; PES1 (BioGRID) [PMID 22939629].
NOC4L interacts with PICK1 (IntAct/BioGRID) [PMID 32296183]; PLEKHA4 (BioGRID) [PMID 31091453]; PLSCR1 (IntAct/BioGRID/HPRD) [PMID 16189514]; PNMA8A (BioGRID) [PMID 33961781]; POLR3C (BioGRID) [PMID 22939629]; PRC1 (BioGRID) [PMID 31586073]; PRR11 (IntAct/BioGRID) [PMID 26186194, 28514442, 33961781]; PRR3 (BioGRID) [PMID 33961781]; PRSS23 (IntAct/BioGRID/HPRD) [PMID 16169070]; PURG (BioGRID) [PMID 33961781]; RAF1 (BioGRID) [PMID 36244648]; RBM19 (BioGRID) [PMID 33961781]; RBM4B (BioGRID) [PMID 33961781]; RC3H1 (BioGRID) [PMID 30209976]; RC3H2 (BioGRID) [PMID 30209976]; RNF4 (BioGRID) [PMID 29180619]; RPGRIP1L (IntAct/BioGRID) [PMID 26638075]; RPL17 (BioGRID) [PMID 33961781]; RPL19 (BioGRID) [PMID 33961781]; RPL23A (BioGRID) [PMID 33961781]; RPL29 (BioGRID) [PMID 22939629]; RPL31 (BioGRID) [PMID 33961781]; RPL35 (BioGRID) [PMID 33961781]; RPL6 (BioGRID) [PMID 33961781]; RPL7 (IntAct/BioGRID) [PMID 28514442, 33961781].
NOC4L interacts with RPS11 (BioGRID) [PMID 26344197, 35271311]; RPS14 (IntAct/BioGRID) [PMID 28514442, 33961781]; RPS16 (BioGRID) [PMID 33961781]; RPS19 (BioGRID) [PMID 33961781]; RPS3A (BioGRID) [PMID 33961781]; RPS6 (IntAct/BioGRID) [PMID 29568061, 33961781]; RPS7 (BioGRID) [PMID 26344197]; RRP1B (IntAct) [PMID 20926688]; RRP8 (IntAct/BioGRID) [PMID 28514442]; RRS1 (IntAct/BioGRID) [PMID 28514442, 33961781]; RSL1D1 (BioGRID) [PMID 33961781]; S100B (BioGRID) [PMID 33961781]; SART1 (DIP) [PMID 18235501]; SART3 (IntAct/BioGRID) [PMID 28514442, 33961781]; SEC31A (IntAct/BioGRID) [PMID 28514442, 33961781]; SIRT1 (IntAct/DIP/BioGRID) [PMID 18235501]; SIRT7 (BioGRID) [PMID 22586326]; SLX9 (BioGRID) [PMID 35271311]; SMG7 (BioGRID) [PMID 29395067]; SNRNP70 (BioGRID) [PMID 29802200]; SNX27 (BioGRID) [PMID 34315543]; SOX2 (BioGRID) [PMID 34732716]; STAU1 (BioGRID) [PMID 29395067, 30948266]; STIP1 (BioGRID) [PMID 33239621]; STX12 (IntAct/BioGRID) [PMID 26186194, 28514442, 33961781].
NOC4L interacts with STX7 (IntAct/BioGRID) [PMID 26186194, 28514442, 33961781]; STX8 (BioGRID) [PMID 33961781]; SURF6 (BioGRID) [PMID 33961781]; TANK (IntAct/BioGRID) [PMID 30561431]; TECTB (BioGRID) [PMID 33961781]; TOLLIP (BioGRID) [PMID 33545068]; TRIM28 (DIP) [PMID 18235501]; TRIM67 (BioGRID) [PMID 36215168]; TSC22D4 (IntAct/BioGRID/HPRD) [PMID 16189514]; TSR1 (BioGRID) [PMID 35271311]; UBQLN2 (IntAct/BioGRID) [PMID 32296183]; UFL1 (BioGRID) [PMID 32807901]; URI1 (BioGRID) [PMID 27780869]; USHBP1 (IntAct/BioGRID/HPRD) [PMID 16189514]; VIM (IntAct/BioGRID/HPRD) [PMID 16189514]; XRN2 (BioGRID) [PMID 29395067]; YBX2 (BioGRID) [PMID 33961781]; ZBTB42 (IntAct/BioGRID) [PMID 32296183]; ZC3H3 (BioGRID) [PMID 33961781]; ZNF148 (BioGRID) [PMID 22939629]; ZNF324B (IntAct/BioGRID) [PMID 28514442, 33961781]; ZNF414 (IntAct/BioGRID) [PMID 28514442, 33961781]; ZNF467 (BioGRID) [PMID 33961781]; ZNF574 (BioGRID) [PMID 33961781]; ZNRD2 (IntAct/BioGRID/HPRD) [PMID 16189514].
NOC4L interacts with ZRANB1 (BioGRID) [PMID 35944360].